Organism: Homo sapiens
Source: Gene Ontology annotations
Aspect: cellular component
Evidence codes: IPI physical interaction

Genes annotated directly (2):
- PDGFA: part of, IPI PMID:11297552
- PDGFRA: part of, IPI PMID:11297552

GO term: platelet-derived growth factor receptor-ligand complex
A tetrameric protein complex consisting of two platelet-derived growth factor (PDGF) receptor subunits and two PDGF ligand subunits. Binding of the PDGF ligand dimer to the PDGF receptor in the plasma membrane induces receptor dimerization and activation. PDGFs are involved in a wide variety of signaling processes and are found in all vertebrates. At least two different receptor chains (A and B) and four types of ligand chains (A, B, C, and D) are known forming a wide variety of combinations of receptor-ligand complexes.
Identifier: GO:1990270
Synonyms: PDGF receptor-ligand complex
Parent terms: is a plasma membrane protein complex
